# response to purine-containing compound

Organism: Mus musculus
Source: Gene Ontology annotations
Aspect: biological process
Evidence codes: IEA electronic annotation; IMP mutant phenotype; ISO sequence orthology

Any process that results in a change in state or activity of a cell or an organism (in terms of movement, secretion, enzyme production, gene expression, etc.) as a result of a purine-containing compound stimulus.

Genes annotated directly (9):
- Ada (adenosine deaminase): involved in, IEA; ISO (part of inhibition of non-skeletal tissue mineralization) PMID:25644539
- Adora1 (adenosine A1 receptor): involved in, IEA; ISO (part of inhibition of non-skeletal tissue mineralization) PMID:25644539
- Adora2a (adenosine A2a receptor): involved in, IMP (part of inhibition of non-skeletal tissue mineralization) PMID:25644539; IEA; ISO (part of inhibition of non-skeletal tissue mineralization) PMID:25644539
- Adss2 (adenylosuccinate synthase 2): involved in, IEA
- Atf1 (activating transcription factor 1): involved in, IEA; ISO (part of inhibition of non-skeletal tissue mineralization) PMID:25644539
- Creb1 (cAMP responsive element binding protein 1): involved in, IEA; ISO (part of inhibition of non-skeletal tissue mineralization) PMID:25644539
- Hmgcs1 (3-hydroxy-3-methylglutaryl-Coenzyme A synthase 1): involved in, ISO
- Slc6a1 (solute carrier family 6 (neurotransmitter transporter, GABA), member 1): involved in, ISO
- Trpm2 (transient receptor potential cation channel, subfamily M, member 2): involved in, IEA; ISO

Further genes annotated to more specific terms (159):
Per1, Got1, P2rx5, Ezr, Adipoq, Kcne1, Areg, P2rx1, Hcn1, Cps1, Ssh1, Panx1, Abcc9, Atp5po, Braf, Dgkq, Aqp9, Gstm7, Ampd1, Hmga1, Prkaa2, Itpr2, Hcn3, Dntt, Mmp19,
Alas1, Hspd1, Slc8a1, Tyr, Lncbate10, Crtc1, Ryr2, Aanat, Cdk2, Rap1a, Dmtn, Crtc3, Pck1, Cyp27b1, Ren2, Zfp36l1, P2rx4, Slc6a4, Pde3a, Crhbp, Star, Hdac1, Hcn4, Irs1, Sod1,
Selenon, Pde2a, Itpr1, Rapgef1, Pax4, Itpr3, Pkd2, Adgrf1, P2ry6, P2rx7, Fkbp1a, Ccl2, Birc2, Trpv1, Pnpt1, Kcnj8, Pik3r1, Acp2, Gata1, Slc26a6, Col1a1, Duox1, Inpp5k, Akap6, Ryr3,
Pklr, P2rx2, Igfbp5, Hcn2, Casq2, Cib2, Ryr1, Jun, Slc8a3, Ahr, Rap1b, Stc1, Aldh3a1, Slc26a3, Top2b, Pdxp, Ass1, Rapgef2, Crem, Aqp1, Pygm, Rapgef3, Cacna1s, Eef2k, Ins1,
Enpp1, Cited1, Gpd1, Asph, Slc6a3, Penk, Vgf, Trpm4, Hsp90b1, Npr2, Hmgcs2, Trpc3, Pik3cg, Prkaa1, Duox2, Akap9, Wnt10b, Carm1, Gnal, Ndufs4, Bsg, Tifab, Crtc2, Casp1, Cdo1,
Prss2, P2rx6, Plcg2, Pde4d, Fosb, Inhbb, Oxt, Cad, Fbn1, Rplp0, Fos, Kcnq1, Cftr, Ren1, Tlr7, Il1b, Tmem38a, Top1, Kcnj11, Nt5e, Dusp1, Akap7, Agxt, Sell, Tmem38b,
P2ry12, P2ry1, Srebf1, Fdx1, Fbp1, Cnga3, P2rx3, Tat, Trpa1

Identifier: GO:0014074
Parent terms: is a response to nitrogen compound
Child terms with annotated genes: response to caffeine (20); response to ATP (37); response to cAMP (101); response to cGMP (11); cellular response to purine-containing compound (13)
